Set: PMC7668614-pone.0242384.s070.xlsx-S13-Br-435-to-1oT-435 Up DN-Gene Symbol
Species: Homo sapiens
Database: Enrichr library Rummagene signatures
Study: PMC7668614
Set type: gene sets mined from supplementary tables of open-access papers
Resource: https://rummagene.com/

Labelled up (672):
MT1X, TMEM123, PPP1R2B, PREX1, TUFM, PIGG, IL6R, IFT81, DERPC, SLC30A5, H2AZ1, PNKD, GATD3, SDHB, ZNF318, TNIK, ERGIC2, CNPY3, NFKB2, PIKFYVE, ZFAT, ACSF2, L1CAM, FOXJ3, HAGH,
TBCA, VWA5A, LONP1, PDIA6, SH3KBP1, ELOB, MINDY1, DYM, CTSH, GCDH, RAMAC, ZHX3, NOLC1, PLEC, PARP2, SNRNP48, CCDC117, GRPEL1, BAIAP2L2, SLC9A7, SNW1, OR6C65, VPS13A, COTL1, CDR2L,
KSR1, ARMC10, TMEM205, CFAP36, H1-10, CIRSR, BLTP2, ATP5MC2, ARHGAP12, NDUFAF7, MECP2, GABARAPL3, RBSN, ARFGEF3, PIGO, CT45A3, FAM241A, ADCK2, GLUL, RYBP, MYL6B, ABCB6, CGREF1, DCXR, SCRN2,
IRS1, H1-0, PJA2, ERO1B, TPST2, SSBP2, PSIP1, PLA2G4A, TOMM70, VKORC1L1, RAP1A, NNT, HSPE1, MTFR1L, ATP5F1D, PDE1C, PHF12, MFSD12, TRPS1, CWC27, TCEAL3, MLPH, MSRB2, ETFA, LEMD2,
HSPBAP1, BSDC1, FUT8, SOD1, GBP2, CD59, PEX1, SUN2, KYAT1, GSTM3, LITAF, ABI2, HAX1, SLC48A1, CUTA, CT45A5, IMMT, PRR3, MDC1, ABCB8, GTF2E2, PBXIP1, MAP1A, RCN3, PODXL2,
SCARB2, DNAJC6, SRP9, PROSER2, SRFBP1, CYP27A1, TIMM13, GLRX, MACROH2A1, SYNM, RRAS, F2RL1, RAB3A, DNAJB2, DCAF8, CPNE1, UBE2G1, RSF1, NCBP2L, PPA2, ATP5MK, S100A1, SORBS1, CORO1A, UPRT,
GANAB, HMGB2, HECW2, IGF2BP2, FTH1, SCML2, COQ9, TMEM179B, MTX2, PPP1R9B, ICAM5, CHCHD6, SUGP2, ARFGAP3, VIPR1, CLOCK, NPC1, DBI, HIKESHI, ANXA11, RCOR1, MAGI1, GLRX5, DHODH, NCOA7,
CT45A6, CHCHD2P9, ZKSCAN1, AGTRAP, EPS15L1, SLC6A6, SZRD1, INSR, MGST3, OSTC, MANBA, CPQ, CTDSPL2, FAM168A, GPR155, SEL1L, STIP1, HMGA1, TSPAN14, DRAP1, WDFY3, FDXR, SNRPA, MFAP1, S100B,
SSR3, ACYP2, CDC42SE2, IFFO2, UQCRH, CFDP1, SYP, TGFA, SNRPB2, HNRNPA2B1, SIL1, FHL1, CWC15, ISCU, ANXA7, DNASE1L1, TPM4, KHDC4, DPP7, TRPT1, NDUFAB1, CT45A8, AKAP8L, GOLGA5, ATAT1,
TRERF1, TCEA2, ARSA, RCOR3, ACADVL, TRAM1, TKT, CKAP4, BAG3, PGK1, SETD7, GGT7, SOD2, ACO2, S100A13, PTPRF, KHDRBS3, LYAR, NDUFA12, MAP3K3, NDUFAF2, NOP2, FAM177A1, TIMM8A, NQO1,
YBX3, BRMS1L, ACSS1, PHAF1, RBFOX2, PDCD5, EPN1, SLC2A14, NCBP2, CLTB, DNAJB6, WDR83, ROMO1, CHD2, EVI5L, LGSN, RNF2, ENO3, IRF2, RAMACL, EML2, HSPB1, HDAC3, IGF1R, PGPEP1,
GPRIN1, EPN2, ZKSCAN8, NCOA1, WRNIP1, OSBPL6, SNRPC, GSN, TRIP10, UNC93B1, SLC2A3, PRRC2C, DAD1, UBXN7, TSPAN31, VPS8, CYBC1, PPP1R21, CAVIN3, ABTB2, HLA-DRB5, CTBS, SMARCC2, IDH2, HNRNPA1,
ZNF771, AAMDC, RIN3, LMCD1, EIF4A2, DSG2, TOM1L2, MARF1, CHTF8, HMCES, HPCAL1, CAAP1, GBP1, POU2F1, SNRNP35, SGTB, ENSA, PLIN3, MACROH2A2, PRKCA, ATP5PB, CHCHD2, ABCB11, ZBTB4, HIBCH,
PPP1R2, IDS, UNC119B, ALDH7A1, YWHAE, SORBS2, MT2A, DHRS2, BANF1, S100A4, KIF3B, FAM234B, SERPINA3, HNRNPA1L2, PRPF38B, MACROD1, GABARAPL1, INIP, FHIT, NDRG1, ATF2, FBXW9, GLS, TCOF1, PLOD3,
TFEB, THEM6, SNX9, CRK, DLG1, CSRP2, SNRPF, YKT6, UBAP2L, HIF1A, PTDSS1, SAP30L, PKIG, NHERF2, PDCD4, AGAP3, SLC4A7, ETFDH, NHERF1, SLC67A1, CT45A2, FOXK2, WTAP, TAF8, PRPF39,
PTGES2, IVNS1ABP, VKORC1, CAT, UACA, IRGQ, RAB11FIP5, LSM11, TFG, KRT8, ACAP3, TADA1, FKBP7, SYNPO, DBN1, CBX8, TPI1, SIN3A, ING1, PLIN2, STMN1, FIS1, PCIF1, DNAJB4, PDLIM3,
ALDH6A1, HACD2, PANK4, PALM2AKAP2, RAD21, CAVIN1, HMGN2, CT45A9, STK3, AFAP1L1, SREK1, ARRB1, RCN1, CALCOCO1, PYCR1, NSMCE4A, THYN1, NOC4L, ATP5PF, OGFOD3, AMOT, LAMTOR5, SPARC, HMGB1, CCK,
CHMP1A, TPD52, ELOF1, HEBP2, DCTN3, CDIPT, UQCRHL, SLC2A13, BCL2L13, PTMS, GPALPP1, S100A6, IFI30, PEF1, RBMX, TPM3, NXN, CLTA, G3BP2, PPP2R5D, DIP2C, TIMM17B, GAA, PNISR, CDC42EP1,
CADM4, PRKAR2B, FLNB, GHITM, ESD, BECN1, CYCS, PTGR2, TMEM68, NASP, AHCYL2, MBP, PDAP1, HLA-DRB3, AIFM1, HNRNPD, COQ8A, MAPT, JRK, FAF1, OSBPL2, UBE2E3, HTRA1, ZNF516, HNRNPH3,
PCNP, EIF4EBP1, FDX1, ZDHHC3, GUK1, TM7SF3, BIN1, SNRNP27, FKBP14, ARHGAP4, ZNF592, NKAPD1, SDHA, SNX1, TCEAL5, PTPRK, FSD1, OASL, SRSF4, DLST, MORC2, BCAP31, PTMA, LAMTOR3, MCFD2,
POLG2, SERPINH1, TANK, NAXE, SSBP4, JMY, ORAI1, DPAGT1, CALM2, AP1B1, PHLDB2, MTERF3, CCDC82, CMC2, ACSS2, PDIA4, HTRA2, ASPH, CDKN2AIP, HMGN1, CCDC91, SMNDC1, LPCAT4, SIAE, ITGA1,
ANKH, IGF2BP1, BDH1, SH3BGRL3, EIF4G1, TCEA1, ATOX1, PRKD2, YWHAG, MBOAT2, CHID1, CUX1, TBC1D8, TIMM9, LDAF1, PITPNC1, HMGN5, MEF2D, FAM234A, NUDT5, ZNF691, GM2A, BAG4, H2AX, IST1,
CRYAB, PRKCZ, SEMA3C, HDGFL2, DDX59, ERGIC1, RSRC2, GGA3, GPC6, SSBP3, PRPF4, MVP, SDHAF4, UQCR10, CCNL1, PCCB, NRDE2, CERS5, SGCE, BRD3, HLA-DRB4, COL9A1, SAV1, LMNA, DGKD,
PPIP5K1, PCCA, GLB1, CT45A10, CTSB, FOXA2, EPS15, ITSN2, CT45A1, ACYP1, DDX50, MAOA, SAP130, CZIB, HDGFL3, PC, JPT1, RNF10, MAN2A2, PFDN1, SLC30A9, MYO18A, SS18L1, CHCHD10, GBP3,
TSPAN13, SURF1, NDUFB11, PCYOX1, CROCC, HNRNPA1L3, NFIX, HADH, PTPRE, NIPAL3, KDM4C, MDH2, RAD23A, BCAM, ERO1A, KIAA1191, SS18, SENP3, TOMM22, HOMER1, FAM135A, MIF, TMEM181, PROCR, PNPLA2,
CD9, BCKDHA, MT-ATP6, HDGF, MTA1, GPR107, FAM107B, MLEC, NBDY, POMK, STRBP, GGH, HSPA1A, PPP1R2P1, CBX1, CBFA2T2, CLIP2, POFUT2, FKBP4, S100A11, SERGEF, CDYL, MYO9A, CAST, RTN4,
STAT5B, ATG9A, CAV2, TUBGCP6, HLA-DRB1, HSPH1, HLA-DRA, ALYREF, XPO6, SCAF11, SLC25A10, MOSPD3, HIBADH, RRAS2, CT45A7, MAF1, RMDN3, PDXP, CCDC9B, ZNF609, MFSD6, CRIP2
